Organism: Macaca mulatta
Source: Gene Ontology annotations
Aspect: biological process
Evidence codes: IEA electronic annotation

Genes annotated directly (3):
- AKT1 (AKT serine/threonine kinase 1): involved in, IEA
- DDRGK1 (DDRGK domain containing 1): involved in, IEA
- RTN4 (reticulon 4): involved in, IEA

GO term: positive regulation of protein localization to endoplasmic reticulum
Any process that activates or increases the frequency, rate or extent of protein localization to endoplasmic reticulum.
Identifier: GO:1905552
Synonyms: positive regulation of protein localisation in endoplasmic reticulum; positive regulation of protein localization in endoplasmic reticulum; positive regulation of protein localization in ER; up regulation of protein localisation in endoplasmic reticulum; up regulation of protein localization in endoplasmic reticulum; up regulation of protein localization in ER
Parent terms: is a positive regulation of protein localization; is a regulation of protein localization to endoplasmic reticulum
Regulates: positively regulates protein localization to endoplasmic reticulum
